MYC_MCF-7_hg19_1 (part 1 of 3)
Homo sapiens, Harmonizome dataset ENCODE Transcription Factor Binding Site Profiles

Set type: transcription factor binding site profile
Association: gene-transcription factor binding site profile associations by binding of transcription factor near transcription start site of gene in cell line
Measurement: transcription factor DNA-binding by ChIP-seq

Genes (7155):
TNIK FOXD3 MMAA PLEKHM3 MRPL20 RIPK2 GTF2I TLR4 C6orf141 MRPS5 DKC1 MIR3913-1 SET PRC1 ZNF484 SH3RF2 CAMK2N1 NUP188 RASSF10 RPL36 KLHL40 RXYLT1 CLP1 SRD5A3 P2RX5-TAX1BP3
CEP192 PTPRG SNORA48 KIAA1958 PALB2 AK2 NDUFA11 ING3 CFAP68 ZBTB21 RHOB WDR55 NFYA ZNF567 ARL4C METTL5 PDCD5 SEPTIN7P2 PCDHA2 TRIAP1 TNFAIP1 SEC62 ITGB3BP FBXO25 TRPM7
MIR4520-1 ZNF611 CENPT CASP8AP2 MTCH1 IGF2BP1 CTNNBL1 IRAK4 HPN MPHOSPH10 MIR425 PDCD2L HDDC2 FASTKD3 H2AC11 TMEM115 CFAP144 DNAJC24 ZC3H15 AGBL3 SNORA80B GTF2IRD2B ARL4A OR2F1 UBE3A
ZNF79 TMEM192 RABEPK ANXA4 PEX14 RPL39 RPP25 TXNDC5 KIAA0319 RABL2A TMEM123 ZNF672 RAB3A GPRC5C EPB41 NR4A3 PPP1R2 PIGP NDUFB7 VCPKMT FAM226B UST RBM12 MTHFD2L SFXN4
FSTL5 SOS2 PTP4A2 AGPAT3 SEC23IP NUSAP1 KHDC4 HAR1B ZNF227 ANKRD30A UCHL5 BLMH ZNF791 PATJ GEMIN4 PER2 ABHD10 TMEM97 DNPH1 RPL26 TMED7 RPS12 RPL13AP5 ERLIN1 HS6ST1
RPL13 BRAF MACROH2A2 POLR1C DYNC1LI1 KRTAP10-5 RNASET2 PTCD3 EIF3I COG4 LINC03124 BCL6B NUP85 METAP1D SNAPC5 POLR2L DIABLO RC3H2 RPL7L1 CCNA2 TRAPPC13 ZNF37BP NUP88 CST3 RIDA
TAMM41 SLC25A19 HPCAL1 DCAF1 THUMPD1 PRR35 REPIN1 CENPB TSC22D3 SLC35F2 DNASE1L1 HTRA2 SNHG1 LSM3 NFKB1 SNORA51 CTU2 MIR3917 CPAP PTS LYAR YJU2B DIRC3 TFPI2 MIB2
TSC1 XBP1 RNF139 VAT1 ZNF195 IGDCC3 IRS2 KRTAP4-4 CEP135 AGPAT2 HIVEP2 KRTAP4-3 TMA7 CCDC51 USP22 CCDC78 CDK17 ID2 SLC35A4 GYG1 RAB40AL POC1B-GALNT4 ALG1 MTO1 PTPN4
HGSNAT C15orf61 H2AZ2 CHMP5 SLC46A1 PDIK1L DGCR2 NEK11 CAPN7 DCAF11 CCDC124 EXPH5 PPIL4 PREX1 ZMYM2 PLPP6 NKRF ASPSCR1 SAMD10 ARHGEF19 SNORD50B OTOP1 BYSL SGPP1 SULT1A1
SPCS1 IFT52 THAP10 SNX11 SPOUT1 TAFA2 NOL7 MAP3K9 PA2G4 RASA3 DPH5 UBB CATSPERD CAB39L VPS16 OPA3 RNF216P1 TRMT11 NOVA1 MED22 RMND5B DNAJA2 NCKIPSD GRK1 BMPR1B
STAT3 COQ6 ZNF296 PCDHA3 LOC643406 MEMO1 MED30 IMMT GMPS ZSWIM2 FAM13B PCBP1-AS1 EEF1E1-BLOC1S5 GORASP2 HDHD5-AS1 DNAJA3 PIBF1 PARP1 SRRD LINC00226 PAIP1 THAP6 PHOSPHO2 LOC728739 SGTB
RNF121 BCCIP BLOC1S2 H3C1 YKT6 APEX1 ZNF8 TRIM47 ADGRE5 TRIM25 SETD6 MARCHF3 PCDHA1 PCDHGA6 NT5C RNF38 ANP32A LARP6 CLUH FABP5 SLC35G3 PLCXD3 EPOP PDK1 LRBA
UBN1 SMAD7 H3C7 DIS3 STK25 CCT6A AKAP8L EVPLL ZNF511 FAM24B-CUZD1 LOC63930 ABHD12 GSPT1 RBL1 BAZ1A STK17A SSR3 ZNF76 OXA1L FANCI OSTC RAB7A QSOX2 FLJ21408 DTD1
LOC100630918 AHDC1 PPP2R3B ZSWIM5 RAD50 INHBA STRADA TMEM135 TFB2M TAF4B UTP25 IL4I1 FOLH1 C1orf174 MIR3656 KCNV1 RPS10-NUDT3 MON1A RPL10L PER1 C10orf95 USF2 THOP1 ARID4A CPSF3
ZC2HC1A RBM39 RIMOC1 PCDHAC2 RPS3A P3H4 LOC100133091 NDUFA10 MAB21L2 NKAPP1 CDCA7 CAMSAP2 TMEM72-AS1 C3orf18 C6orf120 HEMK2 PANX1 SYCP1 PPP4R3B MNT ELOVL4 WDR62 HNRNPUL1 CCDC7 DDX55
ZNF497 KLHL42 DLX4 CEP170 CYB561D2 DHRS7 CFAP43 TMEM101 CPN1 ACTG1 LAMTOR4 PCDHGB3 H4C8 PRMT6 LEMD3 DHRS4-AS1 GDPD1 TEF ZNF580 PLCXD2 ZNF285 MRPS16 CLTC PPM1H ABI2
PPP1R12A HUS1 GDPD3 MED17 KRTAP10-3 CIAPIN1 DDX5 LIPT1 ANKRA2 AK8 DUSP23 POLR2E MRPL34 TMEM184C NAT10 UBALD1 TMEM198 RP1L1 CYP1B1 GGNBP2 BRMS1L CPPED1 MCAT AHI1 LRRC26
ATF7IP RBBP8 USP13 AKR1A1 NFE2L1 RIPOR3 NXF1 SYT12 SCFD2 SEC63 TRMO B4GALNT2 ARHGAP5-AS1 TPK1 LRRC58 CARINH ZNF551 TTC9B HNRNPA2B1 UBE4A SETD7 ZNF687 CAPN10 PRPF31 SNORD104
TAF9 H2BC15 PRR16 TADA1 CLDN3 HMGXB3 NDUFB2 RPL14 KPNA2 PRR14L SRP72 FZD3 SAMD14 VAMP4 CDKN2D CEPT1 HNRNPD KITLG MIR4784 H6PD CIPC LRRC8D FOXI3 MRPS23 SLC29A3
FER RNF222 RELT ACTR2 CYP39A1 RPL22L1 TXNDC9 NUDT18 TIMMDC1 SNHG5 SLC31A1 TSTD2 CNTNAP2 SPSB2 RANBP1 DPP8 GPBP1L1 PADI3 UBL7 EIF4B COQ7 RAE1 NUBP1 ACAP3 IPO9
FBXO33 LRP2 MANSC1 NIM1K ZNF276 FGF11 WDR33 PACRGL KLHL11 TMEM230 RNF135 IL1RAP CNNM1 CACUL1 CFL1P1 PLSCR1 WDR25 KDM4C RAB20 ADSS2 ZNF229 NKIRAS2 PDF NEK10 LNP1
TRUB2 LINC00467 P2RX4 TRAPPC10 RNF103-CHMP3 INTS4 TBC1D31 PRDM6 DUSP3 DHDDS FBXO15 ATXN7L2 CALR MIR337 BOLA2B RBMX PCDHA7 JOSD1 TRAP1 APOM SPRY1 EPC1 SCAMP1 MIR4449 MIR602
TRIM62 TUSC1 STXBP5 TYW1B PAPOLA SRPK1 GSDMD ATP9A TOGARAM1 WDR6 RALY MED20 PCIF1 LDLRAD3 C11orf71 MESD KIFBP ZNF25 ACAA1 NDUFB9 ERCC6 CDCA8 EEF1AKMT1 ARRB1 ACACA
PIGK STAG1 DCDC1 BCL2L11 VAC14 APRT ZBTB41 CDCA3 ATXN1 LOC202181 TIGD1 AAGAB MMP23B WDR89 TBCA STRAP LCN12 GPS2 ABCG2 HSPA9 ANKAR TTC19 INVS ZNF292 CHAF1A
PSMD3 PPP1CC COMMD3-BMI1 MRPS27 SAYSD1 HEATR5A URB1 PSMC5 NDUFAF2 PAF1 TCP1 ENPP5 AP3S1 TIGAR STAM2 ABHD17B RPL38 RPL27 TRIP11 CFAP210 BAZ2B CUL2 DHODH NPHP3 KCNIP2
H4C7 AIMP1 PALS2 SLC39A11 MIR3912 BRD10 PKNOX1 NPHP4 PBX3 SNX17 CARNMT1 PHLDA2 CCDC71L CEBPG FNTB PSMG1 BCAP29 TAOK1 ABCB1 C9orf163 NAIF1 ZBTB20 CDIP1 NPRL3 ACSS2
LOC100289673 SMG6 COMMD3 CRTAP ZNF48 RNF216 COG5 GPN2 PRMT3 PRPF19 ATOX1 ZNF571 DCLRE1B CLU HMGCR PPA2 BMP8B HCN1 NDUFA1 PJA2 ZNF566 RPL27A THTPA TMEM39B ANKRD10
ROGDI EEF2 DLEC1 ERAP1 ITPRID2 GMCL1 SLC25A15 BTBD9 GOLIM4 C9orf40 DCPH1 MTF1 ZNF547 EFR3A HYAL3 KCTD9 PWWP2A MRPL27 SLX1A-SULT1A3 LINC02908 PAFAH1B3 SLC17A5 ASMT ACAD11 CDKL1
SNORA26 CAMLG HEATR3 MIR4251 AMER1 ELOC NAPB CA5BP1 FOXN2 TMEM216 COA1 VRK2 NAGS RPS17 RPL21 ZNF321P VPS9D1 RAB29 ZNF420 ARHGAP33 PANK1 FREM1 RCL1 EYA2 C5orf15
PIAS4 SNX3 EPRS1 INPP1 GALE RPSA ABCA3 PHPT1 ATP6V1G2 FERMT1 ATP5IF1 PBK RCBTB2 DSCC1 CNOT7 EMC9 ASB9 KMT2A RFESD CATSPER2 AFG1L MAP3K12 NUCLEOLIN CFL2 CCDC174
MTMR10 TGFBR2 ZNF112 FBLL1 MTERF4 ZNF706 NLRP1 TSR1 RRP8 RPL22 OAZ3 CABIN1 KAT2B DNMT1 FAM89B BEST4 AVL9 SNX18 SLC25A21 ARHGAP11B MMS19 ABRACL FITM2 SNRPD3 DHFR2
SEPTIN8 RFT1 QTMAN AHCYL1 ECH1 RABGGTA SIGLEC6 ASAH2B EMC1 MFN2 STK36 TARS1 MFSD8 ACTR10 PRKAR1A ZNF138 ARF6 LTA4H KRTAP1-3 NDUFS1 LRIG3 EEF1E1 PLSCR4 PIP4P2 ZNHIT6
NRAS UTP4 UPF3A SORD TMEM171 NXPH3 NOC3L RRAS SERF2 RNF34 TRIQK ST20-AS1 POLR2A CSDE1 OPN3 SLC38A11 GBF1 TMEM69 ATP5F1C VPS13B EEF1AKMT3 CLCN6 UTS2R TERF1 THRAP3
LOC554223 ZNF837 RALGDS RWDD1 SRSF3 LINC01600 MRPS14 ODAD3 RBM48 PABPC1 DPM1 RBM7 MLLT3 TIA1 ASB3 RND2 PDZD8 TFAM ATP6V1H VLDLR MRPL46 CPOX ZRANB2-AS1 GATA3 CLSTN1
ULK2 TSLIG3A C8G PGRMC2 CCDC6 SNORD27 SUPT16H SLX1A RPL37A SLC66A1 UBFD1 H1-3 UQCRFS1 CLDN7 IGF2BP2 SHLD2 ARMC10 SEC31A PDE4DIP MYO6 KCNMB4 LOC100288911 MEF2D CCNC MIRLET7BHG
GABARAP QTRT1 XTBD1 ZC3H10 SHKBP1 MCM3 LOC728392 PHF10 CCAR2 C7orf57 OPA1 PANK3 FAM8A1 TMEM185A COMMD10 EIF3F LOC648987 SLC33A1 KLLN EFEMP1 DNTTIP2 MYCBP2 WASL KCNQ1OT1 FILIP1L
TRMT10C MIR3649 CLIC4 PLSCR3 ZNF586 GMNC UBR5 TSN AKT1S1 ARPC5 SMAD6 UBE2N IRS4 CKB HTR5A UFL1 AP1AR TIMM23 CCDC134 TSEN15 FAM47E-STBD1 SYT17 ARMC5 ZBTB49 GOLGB1
COPB2 EIF3M PLPPR4 ARG2 HSPD1 CIMIP6 KIF2A B3GAT2 DNAJC7 MIR27B SLC35F5 KLHDC8B ZFYVE16 CLDND2 NUFIP2 NRARP RBM8A NIPA2 MTHFD1 TRIM23 SLC1A3 ZFP91 TRIM65 FAM3C DPH7
PCLO MYDGF UBE2K TRIM4 PTDSS2 MFN1 TDRD1 NAA25 SLC7A6OS RPUSD2 ATP5MF-PTCD1 RAB42 SCN4A SRA1 TBC1D30 H4C2 SGMS1 SNORD51 PRDM4 SNHG8 PEBP1 BSDC1 NUP62 MCFD2 PTRHD1
PEX5 DUS1L LOC100289511 FOXK2 UTP14A MIR1972-2 MRRF F5 LAS1L C4orf33 DIS3L SPCS2 APLF SKIL PDIA6 WDR45B SLC3A2 HECA EEF1A2 BCLAF1 ARHGAP12 SNORD103A PDLIM5 KRTAP12-4 CTXN1
DDX11 MLF1 DNAJC25-GNG10 PLCB1 DCAF4 LOX RFX1 ZFAND6 OGFRL1 SLC16A6 PRP4K STAT1 PTX3 PCDH10 ZNF366 CCNB1IP1 XCL1 KIF13A CBLL1 NUP205 LOC399815 HRAS NSMAF CHD3 TASOR2
AGK H2AX ANKFY1 CNOT4 GGA3 CNTN4 ANKMY2 KAT5 HMGN2 COA4 HEXA-AS1 SNX10 MRPL42 ACADM FHIP2A PPFIA3 PPP3CA-DT IQCH SFXN1 RBM12B OTUD1 CFAP20 ELL2 TMEM165 ATPAF2
POC5 DYNLT1 PHF19 USP37 PCNA-AS1 TBCK NR1D2 WDR41 LRRC46 ODC1 CAMKK2 EIF4G1 WDR47 H2BC5 POLR3E FRAT1 TTC17 SACK1B NBAS ZNF140 LRRC28 EXOSC3 ASCC1 FPGT ANKHD1-EIF4EBP3
MLLT10 MLNR FAM120AOS SRXN1 MATR3 C2CD5 SRSF9 KANK1 NDUFAF5 HOXA11 SNW1 IREB2 SAP30 NAA38 MAN1B1 EME1 SRP68 KRTAP1-1 IL5RA UQCRH DCPS UBE2D4 UBE2D3 LEPR ZNF771
NUP58 FANCM PTPN11 DHRS7C MTHFR ATG12 PRAME HENMT1 PARP16 SPRYD4 NSMCE3 VIPAS39 EIF4G2 RPS5 NOCT RNF146 CLEC11A DEPTOR NSFL1C LOC100499484 MRPL33 UQCC1 PREP FMR1 P2RX1
CD7 RMDN1 ATP13A2 TKTL2 DLEU2 THG1L FAIM CARTPT TNFRSF21 RO60 TSLIG2 TCAIM ADPRH SLMO2-ATP5E R3HDM1 RCC1 CALM1 SRSF7 C2CD2 COG7 SNORA3A CRYZL1 ZNF384 KMT2D PWP2
MAP4 PFKFB3 ATG10 CALHM6 FXR1 GLRX5 NR6A1 LDLR UBL3 YAE1 ABRAXAS1 MIR3184 OR2A4 SLC60A2 ZFAND5 ELP2 UBE2J1 WDR48 MED11 TAX1BP3 OSGIN2 SEC24C MAST4 HSP90B1 BDP1
TMEM131 TSC22D2 RBM26-AS1 EIF4EBP2 SMIM13 DNAAF2 SGF29 ATF4 TBCB SNORD61 MCM8 CENPO ATXN10 SMG7 RBM24 NAGK MTG2 JOSD2 ST20 KIF11 ACVR2B TM2D1 BKGD MBTPS1 PLXDC2
SUGT1 DCTN5 CHD9 CDKN3 KIF20B UQCC5 OPHN1 SUMF1 LOC100505549 RPL18A IER5 OCIAD1 COP1 NPM1 DTWD1 GRAMD1C NRG2 NHLRC3 CHSY1 FRA10AC1 NDC1 NCAM2 ADAM22 OGT AIMP2
CEP15 CD300C DCAF17 TMEM9 ATP2C1 MIR762 CERKL TDRKH SLC35A5 SEMA5A AURKA JADE1 HDDC3 VPS72 ATP5F1B C14orf132 MED10 ARL1 BCAS3 MAP3K21 PSMD2 PNN ISYNA1 FTSJ1 KLF1
ZNF385D LRRC8B FARSA ARSB H2AC13 USP45 SIPA1L1 SON KRTAP12-3 CENPH PPP1R21 RACK1 SHOX2 DDX3X FBXO31 PNO1 THUMPD3 SRSF6 CCDC97 SPIN3 CNOT9 LOC286189 MRPL16 SMAD5-AS1 DORIP1
CCNH NLN NME6 PMPCB NMNAT1 HEATR5B TMEM9B FKTN TSR3 HMGA1 CACYBP RCCD1 RUVBL1 MECOM MARCHF8 PCYOX1 SERF1A SPOP ITGA1 SYNJ2BP SGCE RASAL2 VOPP1 MIR4683 ALOX5
THUMPD2 PITPNM3 CTDSPL2 FARP1 FARS2 RTF2 CTNS PSMA3-AS1 UGGT1 EIF3D GM2A RPIA KIAA0753 NAA15 PCBP2 CYP2R1 NCR2 HELQ TUSC2 SNORD24 BTBD1 MIR4674 ATP5MJ CCM2 PARD3B
LOC148413 ARHGAP11A ZFAND3 UQCRC1 RPRM FBXW11 ELP6 SIMC1 H2AC25 UBE2Q2 ATXN3 TRAF3IP2-AS1 NUDCD2 VPS37A LOC100130417 OGG1 SUDS3 MED8 DUSP18 ZNF518A HARS1 ACADL INTS9 DNAJC25 KRTAP12-2
LYSMD3 METTL17 EFNB1 DIP2A MASP1 PFDN4 ZNF780A TFG TMEM168 ZEB1-AS1 VPS41 ITGB1 CD46 RPP38 GOSR2 UBE2V1 NDUFA12 TEX264 PHF20 EXOG UBXN8 SPACA6 ACTN4 PRKAB2 PRPF38B
HTR1E LYSET AFF4 NEDD1 HCST ETF1 ORC4 GGT6 SMN2 RMRP NUDT4B ULK4 ZNF576 CUL9 PUS7 TCOF1 DVL2 CHST2 ADAMTS1 DRG2 NUDT4 NCOA7 ARHGDIA AGGF1 IFT122
RAD21 MANEAL NUDCD1 H3C8 ZNF30 MRPS18C KIAA1755 RANBP6 C6orf89 SLC9B2 RPL36A SNORD60 ZNF829 FN1 ZNF26 HCFC1R1 SLC2A13 ORC1 SFR1 MC1R RSPH3 CHURC1 IGHMBP2 DMXL1 POLE2
SRPK2 THSD1P1 GINS1 NAMPT CDCA7L HERPUD1 CAMKV ORC2 LZTS2 RNF150 TRIM14 GET4 RPL18 HBP1 TBC1D23 AKAP9 G2E3 ACTMAP NPHP3-ACAD11 KLHL12 API5 PRPSAP2 EEA1 WDR75 ITGB1BP1
EIF4H FYTTD1 IGFBP1 MKS1 MARCHF11 MOCS3 SIRT1 RABIF TCEANC ADGRG6 OIP5-AS1 FTO CAGE1 DPH3 ZNF780B STMN1 CYCSP52 CC2D1B ANKEF1 RHOA NFIX NECTIN3 METTL13 PKP3 LRRC4C
CDC42 LRRK1 FZD7 TCERG1 LRRC47 ZNF564 FER1L4 UTP18 GAA TRMT5 SMAD1 SIGLEC5 C1orf216 ZRANB2 ZNF483 UBAP2L ZNF514 RABEP2 FAM171B C4orf46 TSSK1B MAFG RNF44 CAMTA2 FBXL17
MAIP1 ZNF823 PTCD2 ESCO1 SYN1 PRKAR1B TUT1 TAF15 DUS2 POLD3 PRCP TACC3 VPS50 WDHD1 DDHD1 MSMO1 SAE1 LOC100507564 KIF22 PABIR1 FRMD6-AS1 ACO2 RPS24 MALAT1 OR6B2
RSF1 NFYC AVPI1 DNAAF10 KHK COMMD2 PGM1 GBE1 FANCL SCARA3 TTC9C COX6A1 SNAP47 WDR27 LTBR STK26 SFN UBE4B SLC25A37 SLC30A9 TTF1 TM9SF1 STK32C ARMC2 CFAP97D1
ZNF75A CIC SPATA24 ODAD2 SCO2 MGST3 ALG3 SFT2D2 COPS7A MIR4738 ABI1 CZIB BPNT2 SLC9A2 RBM17 ZNF12 GABRP NKTR ANKH KDM1A RNMT DYNC2H1 ZC2HC1C WEE1 PPP1R36
AGAP3 C1orf122 BAZ1B POMK IFT80 OTUB1 ZNF391 MYO1C PRR11 GPR63 KCNK12 MIR1972-1 UBE3D ZNF772 B3GLCT ATF7IP2 CDS1 TXNDC16 JAGN1 H3C15 DCTPP1 CHEK1 STRADB SLC35B3 PDCD2
ATP8A1 EVA1C KCNB1 HSPA4 NR1D1 TIMM8B NUBPL LINC03033 MCMBP RAB8A RPUSD4 GLRA1 PARD3 PLEKHJ1 GARS1 DTD2 YWHAH EEFSEC SERTAD3 APMAP LOC100272217 ZSWIM6 ACAD10 CCDC144BP SMC4
LIAT1 MCCC2 MRPS30 ASNS GLRX2 CERS6 KLHL35 THAP7 NDUFAF3 INTS10 SLC25A5 SLC37A4 RALGAPB JMJD6 ASB7 PSMA1 GTPBP10 MIR933 SNRNP48 NOLC1 GOT2 SRSF11 EIF2B5 TMEM170B DNAAF11
TBC1D16 PPIB KIF6 FAT4 TRMT2A WWTR1-AS1 N4BP2L2 KBTBD4 RPL11 ZMYND15 STXBP3 LXN TMEM183A GALNT3 HACD1 TRPS1 EIF3B SNHG6 WASF1 TIMM22 YBX1 CTSC THEM6 RRP7A TXNRD2
HOXA11-AS MAML3 TGIF2-RAB5IF ARIH1 PTPRK THOC6 WASHC2C MSRB2 PTK2B GABPB1 FGF12 RRS1 FKBP5 IFT70A GTF3C5 PURA ACTL6A LOC648691 THBS1 FDX2 SREBF1 ATP6V1D CRIPTO3 ZFP3 KAT2A
PPP2R3C ICA1 ATP5F1D PSMB2 CREBRF GCAT ROPN1 NDUFS5 NET1 ITPA SKAP2 NDEL1 ZNF234 NMT1 ATP6V1C1 PLPP1 THADA SLC30A1 EGFEM1P SNRPF USP8 SKP1 INIP SPART-AS1 CYB5A
SLCO4C1 MRPL51 VAPA TASP1 LPIN2 SNORD103B CHFR KIAA1143 MAGI2-AS3 RPAIN ZFAND4 BUD31 ENO3 SNX2 SMN1 BUB3 CEP131 ANAPC10 LDHB OVOL2 CTTN RANBP9 RTL8B LTO1 OXSR1
UQCRQ MVK SLC35G6 EIF4A3 COX19 SLC24A3 IFT74 MYL5 PATZ1 FANCC ZNF211 IFT57 LAMC1 UBE2E2 ATP2A2 ANKHD1 LAD1 TMEM126B RNF166 LTV1 MLYCD DYNLL1 KCNJ8 ITPR1 CISD1
NDUFB6 SNORD76 MIX23 MBOAT7 SERGEF SRR ISG20L2 FCF1 NT5C3A VKORC1L1 MIR4792 DIPK2A EZH1 ERI1 AKR1E2 SLC39A14 LOC100287834 GMFB SMARCA2 SBDSP1 ORC3 HIVEP1 CST9L HPSE KLHL28
RNF138 FAAH FBXW8 DNAJC11 RSPH1 FBN2 CEP63 TTC3 CMC4 H2BC11 RTEL1-TNFRSF6B FKBP10 SIL1 RFWD3 PTPRF TMEM38B KICS2 SIAH2 MBTD1 CNBP LRRFIP2 RPL23AP7 TRAK2 ABCC5 MAPK3
FZD2 SYNE1 TMEM43 SEC61B TBC1D22A TM9SF2 PPA1 TRIP12 ARFRP1 GTF2H1 LMTK2 BABAM2 ZMYND12 MIR663A RAB21 CAPZB MIR1292 TMED1 SCYL3 PCF11 UBE2Z HNRNPUL2-BSCL2 MIR4520-2 PARP6 SNORA21
GALNT12 PAFAH1B2 WDR90 PCYOX1L GABPB1-IT1 GUSB HPS4 SDHAF2 LENG9 NCEH1 INPP5K SRFBP1 ZBTB4 INTS15 CDK5RAP1 PRKCSH MRPS2 SETDB2 C1QTNF7 SPTBN2 DNAJC18 VEPH1 RPL10 GNL2 ABCA11P
DUSP12 HNRNPA0 BBOF1 CA2 GDF9 SMURF2 SNORD110 DARS2 LIPA GPHRB RGS10 EXOSC5 ACAD9 HAUS2 TCEA1 BOLA1 OSBPL8 GPR137C R3HCC1 LOC100270804 MTRR FIP1L1 EIF2A VMO1 SOX4
TRPC1 MIR4665 FBXO42 TRDMT1 NDFIP1 CIAO3 TOPBP1 LOC100129361 WRAP53 MAPRE3 RIF1 TMEM102 ASTN2 LOC646903 DUSP7 DEFB104A FGFBP3 CREG1 RNF126 TATDN3 MLH3 LOC400794 TMEM68 OTUD4 EHD4
TEX14 WDR35 UBAP2 NEFL RBBP5 KIF21A P4HA3 DSTN SLC35B1 MFAP3 POMP MIR760 RNPS1 PRRC1 KBTBD8 CD8A SPTAN1 SNRPA LIN52 PRH2 RGS6 ADORA2B AS3MT IQCB1 RPS23
ZNFX1 UBE2M PRKAB1 XRCC4 COA3 AMD1 CTDP1 CCDC90B ATPAF1 MDH1 RBM15B MIR3196 RPTOR ZDHHC6 RIOK2 PDE3B RPRD1B POGZ ENO1 HTATIP2 ARHGEF26-AS1 GLYR1 CANX GOPC EVPL
SIX2 COIL EIF3H PGBD4 MAPK1IP1L CCDC88C ANP32E SURF1 ARRDC4 ADARB1 AFG2A GPATCH3 CUL4A AKIRIN2 C8orf44 SLCO5A1 PRPF38A CGGBP1 GCSH METTL1 CPEB4 TP53I3 MRPL21 C8orf33 ZNF224
ZNRF3 RLIM CXCL16 DNAJC19 EIF4E2 GRHPR MIR423 TMEM268 PTK6 ADSL PRELID3B ZNF37A H3C10 GPX1 ANXA7 MIR200C TUFT1 CIDECP1 SNORD44 MAP1B SEC22C ABCA15P AASDH REXO2 TYW1
SUMF2 DTNBP1 FUS KPNA3 PPP3CC CDK11A CSTF1 HMGN1 CHURC1-FNTB SLC8A3 FARSB ZNF622 PKN2 SEC24B-AS1 LHFPL4 CTC1 EDC3 RPA2 FUBP3 UBAP1 TAF11 PRDX6 CLDN1 HOMER1 CAST
IFI27L1 GSAP NOL8 THOC5 SCPEP1 ARSA PAN3-AS1 EXOSC8 TNS3 TGFBRAP1 HERC3 LOC494127 PDSS1 NOB1 RETREG3 YWHAG SETD1A TRIP4 MIR770 ATF1 USP28 CSTF3 GGH AGTR1 RABGAP1L
IRF2BP1 RAD23B CLDN12 PDSS2 DALRD3 CEP152 RPL13A FAM218A PSMD4 LIMD1 PPP2R3A ACTRT3 THOC1 ZNF184 TRMT10A SENP6 SYS1 TMEM267 TAF3 UBE2W LOC284023 FKBP3 CFDP1 TATDN1 MIR632
KCND3 TMEM164 G6PC3 IMP3 RBM28 MTERF2 HAS2 ZBTB25 PDE8A CENATAC PHOSPHO2-KLHL23 JAG2 EDF1 ATG5 CIAO2B EGLN3 MED4 SLC2A4RG KRIT1 CTPS1 WNT2B ISM2 KEAP1 BIK GALNT7
MYNN GNG5 KCNK5 PNPT1 PDE4A ZNF624 SKIC8 BMI1 TCTN3 STARD3NL AQP12B HPS6 APOC4 RAP2B UNC93B1 SPHK2 INSM1 RPS27A NDUFAF8 COX11 NUDC AXDND1 MRS2 EIF2S1 FBXO5
ZNF468 SNORD26 ZGPAT PAGR1 MBNL1 TPD52L2 H2AC18 NCAPD3 ZFX H4C9 RPS19 ATL2 BAG5 PPCDC CREB3L4 GCLC CREBZF HLTF TMSB4X LTAP1 NBN GEMIN8 SLC25A40 TBC1D32 TOP1
LOC100289361 GPHRA MRPL19 HM13 TMTC1 TYW5 BLOC1S6 GOLGA5 GPATCH11 COMMD7 ZSCAN30 MRPL45P2 ULBP3 DAG1 GRSF1 FLT1 MIR564 PBLD SPEF2 BRINP1 ZNF302 PACC1 SS18 ZER1 ZNF790
TUBG2 LIMS1 RPS13 LOC100507501 LRIF1 ZMIZ2 KLHL21 CAMKMT ZBTB24 LSG1 DHPS TEC NFKB2 HNRNPH3 MIR1913 SFXN2 RFX3 ARPC1A NMT2 ZNF747 ANKRD40 FNIP1 PITX1 DYNC1LI2 BLZF1
SNORD63 SCAF1 ZFP69B IYD DENND2C IFITM3 RUSF1 TCP11L1 NCOR1 ZNF726 PSMD12 ZNF615 IQUB CMSS1 LPCAT4 MASTL MRPS24 SURF2 ZNF600 ALDH18A1 ARL13B ZNF124 AKAP11 MESP1 PRADC1
PIGZ RNASEH2C RANBP2 AQP11 GHITM MEST MIPOL1 FBH1 SNHG3 MBIP DNAJB12 FAM201A TMEM243 LOC100499489 TAF7 HMCES SNORD74 ACOT7 RAN AIG1 IRF2BP2 MXD1 SNHG4 C1orf50 CUTA
MIR642B LAMB2 MIA3 NAA50 MORN2 PRORSD1P ZKSCAN2 RPL34 FKBP9 TOMM5 SCARNA13 ZMPSTE24 SART1 ADK CCDC59 SLC25A22 MCOLN2 POLR1B PMS2P4 PTPA TIGD5 APOL2 SLC36A1 PPCS KARS1
RBM43 CRH SMIM12 RPL28 CAMK1D PKP4 HDAC1 HINT3 SSBP2 IMMP2L P2RX5 PMVK RNF130 OBI1 CALM3 UBE2A SLC38A2 CCDC74B CCDC40 KMT5B ZFAS1 CDC37L1 BMPR1A SAFB PRRG4
CCDC148 ZSCAN25 SMARCA5 ZBTB37 PET117 EDRF1 HSP90AB1 HSPA5 FANCD2 AJUBA BANF1 ZNF416 SAMM50 MYG1 NAA20 PROSER1 GDF15 PHF23 POGLUT1 PUS7L ABCA5 MTX3 KMT2E CDADC1 GLT8D1
TRNAU1AP ANKRD31 NTRK2 CENPU TMEM106B SLC25A10 RAD51 ECSIT STX8 HACL2 ESRP1 RPS20 KCTD3 MRPL55 ISCA1 INTS7 TSACC YTHDF2 ZNF568 LOC100505478 UBXN4 DYRK1A DCAF13 ZNF142 NAPEPLD
